Disease: Winchester syndrome
Species: Homo sapiens
Database: GenCC gene-disease validity submissions
Identifier: MONDO:0010201

Genes (1):
- MMP14 (matrix metallopeptidase 14): moderate (autosomal recessive, Ambry Genetics); limited (unknown, Labcorp Genetics (formerly Invitae)) PMID:10520996 PMID:22922033; limited (autosomal recessive, G2P) PMID:22922033
